Therapeutic Target Database, successful target

Drugs by highest clinical status
Approved: OTL-200
Phase 2: HGT-1111 (modulator)

Function: Hydrolyzes cerebroside sulfate.
EC number: EC 3.1.6.8
Class: Sulfuric ester hydrolase
Synonyms: Cerebrosidesulfatase; Arylsulfatase A component C; ASA; ARSA
Gene: ARSA
Target: Cerebroside-sulfatase (ARSA)
